# AGCUUUU

Organism: Homo sapiens
Source: miEAA, miRBase Seed family mature

microRNAs (2):
- hsa-miR-208b-5p
- hsa-miR-208a-5p
